Set: phospholipid transporter activity (GO:0005548)
Species: Caenorhabditis elegans
Database: WormEnrichr library Coexpression Predicted GO Molecular Function 2018
Set type: genes predicted for the term from their co-expression with genes already linked to it

Genes (172):
T25B9.5, T11F8.4, Y44A6D.5, mctp-1, marc-1, rnh-1.1, K09E4.1, T21G5.1, F35C11.3, glna-1, catp-4, B0524.2, his-70, spe-6, B0207.7, gskl-2, spe-44, ZK507.3, obr-2, elo-8, W01B6.5, Y73B6A.1, cpb-2, ant-1.3, fer-1,
ZK507.1, wht-8, nkb-2, C49C8.1, T09B4.7, Y43C5B.2, C52E4.7, ZK666.8, glna-3, C34B2.3, Y39G8C.2, C33F10.12, hecw-1, ttbk-8.1, F36H12.9, dkf-2, T05C12.1, Y52D5A.2, C08F8.6, C50H2.7, ZK622.1, F25F2.1, F26E4.5, B0218.5, D2024.1,
nape-2, anp-1, frk-1, Y106G6D.4, F22B3.8, tag-344, mib-1, best-12, wht-4, ZK970.8, ZK945.8, C18H7.4, Y106G6E.1, best-6, kin-26, F53C3.1, C55C3.4, best-11, clp-3, F32B4.2, paf-1, M05D6.1, ZK354.6, spe-21, C25A8.5,
ant-1.4, abt-1, kin-5, kin-21, F23C8.8, elo-7, C50F4.10, R13H9.6, tag-314, spe-41, bre-3, C27D6.11, ZC581.7, nte-2, ZC581.2, Y92H12A.2, ttbk-2.2, M7.7, R05H5.4, ZK354.2, clp-4, C05C12.1, R10D12.10, W02B12.12, F33D11.7,
ssp-19, acdh-8, spe-10, F59A3.8, C06A8.6, ttbk-8.2, C28A5.6, sulp-6, best-26, C27D8.1, C35E7.10, R11E3.1, C09D4.3, Y38H8A.4, C55B7.10, tag-191, abt-5, F57B9.8, K06H7.8, C14C10.1, cbs-2, F38E1.3, dhhc-12, acl-13, T06C10.3,
T05A7.6, pck-3, wht-5, spe-55, Y69F12A.1, Y116A8C.24, kin-24, F37A4.5, klp-17, ubc-24, wht-6, tbc-17, sod-4, D2045.5, swt-1, C27A7.5, C10G11.8, W06F12.3, F59A6.4, ttbk-2.1, T19D12.5, F26A1.3, spe-4, W03G9.5, htas-1,
T15B12.2, F23C8.7, marc-2, K11C4.1, T05F1.8, F21F3.2, abt-2, K07A3.3, uggt-2, prk-1, H05L14.1, K09B11.5, ben-1, clp-6, cdc-25.4, F41G3.5, Y69E1A.3, C56A3.8, T25B9.4, spe-8, C14A4.13, cysl-4
